Organism: Homo sapiens
Source: miEAA, miRTarBase mature

microRNAs (6):
hsa-miR-4330 hsa-miR-4733-5p hsa-miR-4768-5p hsa-miR-5571-5p hsa-miR-6833-3p hsa-miR-6873-3p

microRNA set: HSF5
